inappropriate laughter
Homo sapiens, Harmonizome dataset HPO Gene-Disease Associations

Link: http://compbio.charite.de/hpoweb/showterm?id=HP:0000748
Set type: phenotype
Association: gene-phenotype associations by mapping disease genes to disease phenotypes
Measurement: association by data aggregation

Genes (7):
- ADSL (adenylosuccinate lyase)
- ATRX (ATRX chromatin remodeler)
- CDKL5 (cyclin dependent kinase like 5)
- MAPT (microtubule associated protein tau)
- MECP2 (methyl-CpG binding protein 2)
- PSEN1 (presenilin 1)
- UBE3A (ubiquitin protein ligase E3A)
